Organism: Drosophila melanogaster
Source: TFLink, small- and large-scale evidence

Targets (112):
aos, aqz, ast, ATPsynbeta, ATPsynC, Atx-1, B4, BcDNA.GH05095, CG10249-RJ, CG10321, CG11076, CG11136-RA, CG11892, CG12054, CG12986, CG14995, CG14995-RC, CG14995-RD, CG15480, CG15876, CG16813, CG17681, CG17681-RA, CG1943, CG30089,
CG31998, CG31998-RA, CG31999, CG32017, CG3277, CG34224, CG34224-RA, CG4020, CG5757, CG6424, CG7227, CG7231, CG9663, ci, cib, Cln7, cnn, COX7AL2, dpp, E(spl)m7-HLH, eEF1alpha1, emc, ETHR, ETHR-RA, Fatp3,
Fit1, hbn, His1:CG33807, His2Av, His4:CG31611, hkb, Hsp70Ba, InR, Kank, Kif3C, kirre, kirre-RA, kuz, Lac, Lrt, MCU, MFS14, milt, Mpcp2, mt:ND1, nemy, PAN3, Pino, pnr, pnt,
DNApol-epsilon-RA, DNApol-epsilon, PolE1, Pp1-Y1, ps, ps-RK, psh, RasGAP1, rdgB, RpL22, RpL3, Rtnl1, Rtnl1-RD, salm, scyl, SH3PX1, Sirup, sisA, Snoo, Snoo-RD, Socs36E, Sodh2, spi, tal-1A, tal-2A, tal-3A,
tal-AA, tara, tld, tll, tna, tna-RB, Tom, Usp47, wntD, zen, zen2

Transcription factor: cic (capicua)
